Phenotype: abnormal sperm annulus morphology
Species: Mus musculus
Database: Mouse Genome Informatics, Mammalian Phenotype annotations of single-gene genotypes
Description: any structural anomaly of the ring-like, filamentous structure located at the distal end of the midpiece of the sperm flagellum; the annulus is thought to form a diffusion barrier between the midpiece and the principal piece and serve as a stabilizing structure for tail rigidity
Identifier: MP:0009834
Synonyms: abnormal sperm anulus morphology
Parent terms: is a abnormal sperm midpiece morphology
Child terms with annotated genes: absent sperm annulus (3)

Genes whose perturbation gives this phenotype (16):
- Actl7b (actin-like 7b): Actl7b<tm1(KOMP)Vlcg>/Actl7b<tm1(KOMP)Vlcg> PMID:36617158
- Atat1 (alpha tubulin acetyltransferase 1): Atat1<tm1.2Phep>/Atat1<tm1.2Phep> PMID:23748901
- Baz1a (bromodomain adjacent to zinc finger domain 1A): Baz1a<tm1.1Sky>/Baz1a<tm1.1Sky> PMID:24244200
- Cabs1 (calcium binding protein, spermatid specific 1): Cabs1<em1Ntu>/Cabs1<em1Ntu> PMID:33440775
- Ccnyl1 (cyclin Y-like 1): Ccnyl1<tm1a(EUCOMM)Wtsi>/Ccnyl1<tm1a(EUCOMM)Wtsi> PMID:26305884
- Cdk16 (cyclin dependent kinase 16): Cdk16<tm1.2Stge>/Cdk16<tm1.2Stge> PMID:22184064
- Ddhd1 (DDHD domain containing 1): Ddhd1<tm1.1Katn>/Ddhd1<tm1.1Katn> PMID:24599962
- Dnah2 (dynein, axonemal, heavy chain 2): Dnah2<em1(IMPC)Tcp>/Dnah2<em1(IMPC)Tcp> PMID:33968937
- Eno4 (enolase 4): Eno4<Gt(RRF299)Byg>/Eno4<Gt(RRF299)Byg> PMID:23446454
- Prss50 (serine protease 50): Prss50<em1Cajj>/Prss50<em1Cajj> PMID:33913480
- Septin12 (septin 12): Septin12<tm3Plk>/Septin12<tm3Plk> PMID:25588830
- Slc22a14 (solute carrier family 22 (organic cation transporter), member 14): Slc22a14<em1Fjw>/Slc22a14<em1Fjw> PMID:27811987
- Slc26a8 (solute carrier family 26, member 8): Slc26a8<tm1Ggac>/Slc26a8<tm1Ggac> PMID:17517695
- Slirp (SRA stem-loop interacting RNA binding protein): Slirp<tm1.2Pjle>/Slirp<tm1.2Pjle> PMID:23976951
- Spata6 (spermatogenesis associated 6): Spata6<tm1a(KOMP)Wtsi>/Spata6<tm1a(KOMP)Wtsi> PMID:25605924
- Ttc21a (tetratricopeptide repeat domain 21A): Ttc21a<em1Fzh>/Ttc21a<em1Fzh> PMID:30929735

Further genes annotated to more specific terms (1):
- Septin4 (septin 4)
